Organism: Mus musculus
Source: singleCellBase
Tissue: Hippocampus

Markers, PMID 32726626 (1):
- Nkx2-1 (NK2 homeobox 1)

Cell type: Developing inhibitory neuron, Hippocampus
Papers: In Vivo Chimeric Alzheimer Disease Modeling of Apolipoprotein E4 Toxicity in Human Neurons
